# Hypochromic Anemia

Organism: Homo sapiens
Source: Harmonizome dataset DisGeNET Gene-Disease Associations
Set type: disease
Association: gene-disease associations curated from genetic association studies
Measurement: genetic association by data aggregation from genome-wide association and other genetic association studies

Genes (16):
- ELMO2 (engulfment and cell motility 2)
- STEAP3 (STEAP3 metalloreductase)
- ATRX (ATRX chromatin remodeler)
- IREB2 (iron responsive element binding protein 2)
- TET2 (tet methylcytosine dioxygenase 2)
- IRX5 (iroquois homeobox 5)
- HBA1 (hemoglobin subunit alpha 1)
- SF3B1 (splicing factor 3b subunit 1)
- SLC11A2 (solute carrier family 11 member 2)
- PUS1 (pseudouridine synthase 1)
- ARHGEF3 (Rho guanine nucleotide exchange factor 3)
- GATA1 (GATA binding protein 1)
- HYOU1 (hypoxia up-regulated 1)
- ZNF148 (zinc finger protein 148)
- TF (transferrin)
- HBA2 (hemoglobin subunit alpha 2)

Link: https://www.disgenet.org/browser/0/1/0/C0002884
